# ceramide phosphoethanolamine biosynthetic process

Organism: Drosophila melanogaster
Source: Gene Ontology annotations
Aspect: biological process
Evidence codes: IDA direct assay; IMP mutant phenotype

The chemical reactions and pathways resulting in the formation of ceramide phosphoethanolamine.

Genes annotated directly (1):
- Cpes (Ceramide phosphoethanolamine synthase): involved in, IDA PMID:23449981; IMP PMID:36713590

Identifier: GO:1905373
Synonyms: ceramide phosphoethanolamine anabolism; ceramide phosphoethanolamine biosynthesis; ceramide phosphoethanolamine formation; ceramide phosphoethanolamine synthesis
Parent terms: is a phospholipid biosynthetic process; is a sphingolipid biosynthetic process
